Organism: Mus musculus
Source: Alliance of Genome Resources curated wild-type expression
Aspect: anatomical structure

Genes expressed here (223):
- Slc16a1: (TS26, immunohistochemistry) PMID:15037112; (TS28, immunohistochemistry) PMID:15037112; 2 more
- Slc38a3: (TS24, RNA in situ) PMID:15226823; (TS26, RNA in situ) PMID:15226823; 2 more
- Fzd4: (TS26, RNA in situ) PMID:15226823; (TS27, RNA in situ) PMID:15226823; 4 more
- Numb: (TS27, immunohistochemistry) PMID:19122831
- Pcna: (TS21, immunohistochemistry) PMID:18265020; (TS19, immunohistochemistry) PMID:18265020
- Cep164: (TS27, knock-in reporter) PMID:31990917; (TS28, knock-in reporter) PMID:31990917
- Rgs5: (TS28, knock-in reporter)
- Fbn1: (TS28, RT-PCR) PMID:26405179
- Rapgef5: (TS24, RNA in situ) PMID:31163262
- Galnt1 (polypeptide N-acetylgalactosaminyltransferase 1): (TS24, RNA in situ) PMID:11159923
- Yap1: (TS23, immunohistochemistry) PMID:27616714; (TS24, immunohistochemistry) PMID:27616714; 2 more
- Prkd3: (TS26, RNA in situ) PMID:16377259
- Gpr143 (G protein-coupled receptor 143): (TS28, RNA in situ) PMID:11095635; (TS27, RNA in situ) PMID:11095635; 1 more
- Nf2: (TS18, immunohistochemistry) PMID:8930405; (TS28, immunohistochemistry) PMID:8930405
- Ppp2r5c (protein phosphatase 2, regulatory subunit B', gamma): (TS23, immunohistochemistry) PMID:18432318
- Tnmd: (TS24, immunohistochemistry) PMID:12714610; (TS28, RNA in situ) PMID:12714610
- Numa1: (TS26, RNA in situ) PMID:11180952; (TS22, RNA in situ) PMID:11180952; 4 more
- Kdr (kinase insert domain protein receptor): (TS28, immunohistochemistry) PMID:22058334
- Pmel: (TS19, RNA in situ) PMID:19493314; (TS19, RNA in situ) PMID:14643677; 2 more
- Kcnh5: (TS28, knock-in reporter)
- Fn1: (TS28, RT-PCR) PMID:26405179
- Rxra: (TS21, immunohistochemistry) PMID:14742273
- Ppm1g: (TS28, knock-in reporter)
- Lypd3: (TS28, immunohistochemistry) PMID:21339181
- Dkk1: (TS21, RNA in situ) PMID:10495270
- Hmx1 (H6 homeobox 1): (TS21, RNA in situ) PMID:18423520
- Ctnnb1: (TS28, immunohistochemistry) PMID:19841260; (TS28, immunohistochemistry) PMID:12422411
- Prom1: (TS20, immunohistochemistry) PMID:10587575; (TS28, immunohistochemistry) PMID:10587575
- Gja4: (TS21, immunohistochemistry) PMID:39334940
- Ca14: (TS22, RNA in situ) PMID:17626619
- Stra6: (TS20, RNA in situ) PMID:9203140; (TS28, immunohistochemistry) PMID:9203140; 2 more
- Tyrp1: (TS19, RNA in situ) PMID:19493314; (TS19, RNA in situ) PMID:1280558; 2 more
- Daam1: (TS20, knock-in reporter) PMID:25540130
- Ppm1f: (TS28, knock-in reporter)
- Pdgfb: (TS22, immunohistochemistry) PMID:7649812
- Col15a1: (TS26, RNA in situ) PMID:11180952; (TS21, RNA in situ) PMID:11180952; 3 more
- Fzd8: (TS28, knock-in reporter)
- Optn: (TS28, immunohistochemistry) PMID:15607428
- Patj: (TS20, immunohistochemistry) PMID:25636444
- Cyp26a1: (TS22, RNA in situ) PMID:11744378
- Aldh1a3: (TS19, RNA in situ) PMID:10906479; (TS19, RNA in situ) PMID:11025231
- Rho (rhodopsin): (TS28, RT-PCR) PMID:18326732; (TS28, immunohistochemistry) PMID:19544586; 1 more
- Ppp2r2a: (TS23, immunohistochemistry) PMID:18432318
- Mtmr2: (TS28, knock-in reporter)
- Adamtsl4: (TS28, RT-PCR) PMID:26405179; (TS28, RNA in situ) PMID:26405179; 1 more
- H19: (TS26, RNA in situ) PMID:11180952; (TS27, RNA in situ) PMID:11180952; 1 more
- Sox9: (TS28, immunohistochemistry) PMID:29986868; (TS21, immunohistochemistry) PMID:29986868; 3 more
- Mcm6 (minichromosome maintenance complex component 6): (TS21, immunohistochemistry) PMID:18265020; (TS19, immunohistochemistry) PMID:18265020
- Hes3: (TS20, RNA in situ) PMID:9152013
- Fras1: (TS22, immunohistochemistry) PMID:17462874; (TS28, immunohistochemistry) PMID:17462874
- Tgfbr1: (TS28, knock-in reporter)
- Pomt1: (TS21, RNA in situ) PMID:17456771; (TS21, immunohistochemistry) PMID:17456771
- Ppp2r1b: (TS23, immunohistochemistry) PMID:18432318
- Tmem98: (TS23, immunohistochemistry) PMID:31048900; (TS28, immunohistochemistry) PMID:31048900
- Usp9x: (TS28, immunohistochemistry) PMID:10704870; (TS26, immunohistochemistry) PMID:10704870; 1 more
- Rai14: (TS28, immunohistochemistry) PMID:11042181
- Chd7: (TS20, RNA in situ) PMID:30277262
- Prdm16: (TS22, RNA in situ) PMID:19853285
- Frem2: (TS28, immunohistochemistry) PMID:17462874; (TS22, immunohistochemistry) PMID:17462874
- Trpm1: (TS19, RNA in situ) PMID:19493314; (TS19, RNA in situ) PMID:11917121
- Ppp2r2b: (TS23, immunohistochemistry) PMID:18432318
- Ctnna1: (TS23, immunohistochemistry) PMID:27616714
- Fus: (TS22, RNA in situ) PMID:12950080; (TS21, RNA in situ) PMID:12950080
- Sfrp1: (TS23, RNA in situ) PMID:9739103; (TS22, RNA in situ) PMID:9739103; 1 more
- Smarcad1: (TS26, RNA in situ) PMID:1489724; (TS23, knock-in reporter) PMID:1489724; 1 more
- Pax6: (TS22, immunohistochemistry) PMID:19544586; (TS22, RNA in situ) PMID:11748141; 16 more
- Dab1 (disabled 1): (TS21, immunohistochemistry) PMID:39334940
- Oca2: (TS26, RNA in situ) PMID:11095635; (TS27, RNA in situ) PMID:11095635; 1 more
- Hs6st2 (heparan sulfate 6-O-sulfotransferase 2): (TS19, RNA in situ) PMID:15499561; (TS22, RNA in situ) PMID:15499561
- Prkcz: (TS24, RNA in situ) PMID:16931174
- Penk (preproenkephalin): (TS22, RNA in situ) PMID:11180952; (TS24, RNA in situ) PMID:11180952
- Rmdn3: (TS24, immunohistochemistry) PMID:18084773
- Ocln: (TS28, immunohistochemistry) PMID:17666436
- Hsp90ab1: (TS26, RNA in situ) PMID:8974842
- Adipor2: (TS28, knock-in reporter)
- Cst3: (TS20, RNA in situ) PMID:19449303; (TS27, RNA in situ) PMID:19449303; 1 more
- Rab38: (TS20, RNA in situ) PMID:11917121; (TS19, RNA in situ) PMID:19493314; 1 more
- Nr2c1: (TS22, immunohistochemistry) PMID:26712358
- Plat: (TS19, immunohistochemistry) PMID:15978259; (TS24, immunohistochemistry) PMID:15978259; 1 more
- Mkln1: (TS22, RNA in situ) PMID:17049906; (TS20, RNA in situ) PMID:17049906
- Slc19a1: (TS20, immunohistochemistry) PMID:12887734
- Mdm2 (MDM2 proto-oncogene): (TS26, immunohistochemistry) PMID:22714890
- Mitf: (TS22, RNA in situ) PMID:21576358; (TS22, RNA in situ) PMID:9510032; 18 more
- Bmpr2: (TS19, immunohistochemistry) PMID:12117821
- Tyr: (TS20, RNA in situ) PMID:11493524; (TS28, RNA in situ) PMID:11095635; 6 more
- Esrra: (TS28, knock-in reporter)
- Crim1: (TS22, RNA in situ) PMID:10842084; (TS23, RNA in situ) PMID:10842084; 4 more
- Cacna1c: (TS28, knock-in reporter)
- Pkd2 (polycystin 2, transient receptor potential cation channel): (TS28, immunohistochemistry) PMID:10409293
- Myh10: (TS28, immunohistochemistry) PMID:8089273
- Shroom2: (TS22, immunohistochemistry) PMID:17666436; (TS20, immunohistochemistry) PMID:17666436; 1 more
- Frem3: (TS28, immunohistochemistry) PMID:17462874; (TS22, immunohistochemistry) PMID:17462874
- Mapkapk2: (TS28, knock-in reporter)
- Fstl1: (TS20, RNA in situ) PMID:17129766
- Tlr7: (TS24, immunohistochemistry) PMID:40521682; (TS22, immunohistochemistry) PMID:40521682; 1 more
- Myh9: (TS28, immunohistochemistry) PMID:8089273
- Mfsd2a: (TS28, immunohistochemistry) PMID:27008858; (TS27, western) PMID:27008858; 1 more
- Otx1: (TS24, RNA in situ) PMID:11493524; (TS21, RNA in situ) PMID:11493524; 3 more
- Gabbr1: (TS28, knock-in reporter)
- Fat4: (TS19, RNA in situ) PMID:30862798; (TS20, RNA in situ) PMID:30862798
- Bmp2: (TS19, RNA in situ) PMID:9056639
- Bmp7: (TS27, RNA in situ) PMID:15226823; (TS22, RNA in situ) PMID:15226823; 5 more
- Grik5: (TS28, knock-in reporter)
- Ctsd: (TS19, RNA in situ) PMID:21648018; (TS20, RNA in situ) PMID:21648018; 5 more
- Cdh2: (TS28, RT-PCR) PMID:26405179
- Cyp46a1: (TS28, immunohistochemistry) PMID:18241055
- Dlg1: (TS20, knock-in reporter) PMID:11238884
- Pdgfrb: (TS22, immunohistochemistry) PMID:7649812
- Mlana: (TS19, RNA in situ) PMID:19493314
- Ppp2r1a: (TS23, immunohistochemistry) PMID:18432318
- Cerkl: (TS28, RT-PCR) PMID:23142158; (TS28, immunohistochemistry) PMID:23142158
- Gas1: (TS22, RNA in situ) PMID:11231094; (TS22, RNA in situ) PMID:11456441; 2 more
- Hephl1: (TS28, immunohistochemistry) PMID:20685892
- Atp6v0a4: (TS28, immunohistochemistry) PMID:20711468; (TS28, western) PMID:20711468
- Adgre5: (TS28, knock-in reporter)
- Scarb2: (TS24, RNA in situ) PMID:15226823
- Lypd1: (TS23, RNA in situ) PMID:21267068
- Palm: (TS19, immunohistochemistry) PMID:15969763
- Aldh1a2: (TS27, RT-PCR) PMID:8797830
- Gtf2ird1: (TS19, immunohistochemistry) PMID:12971990; (TS21, immunohistochemistry) PMID:12971990; 1 more
- Capn7: (TS28, knock-in reporter)
- Slc7a8: (TS24, RNA in situ) PMID:10610726; (TS20, RNA in situ) PMID:10610726; 1 more
- Timp3: (TS28, RNA in situ) PMID:15226823
- Lrat: (TS28, RT-PCR) PMID:26405179
- Fgfr2: (TS24, RNA in situ) PMID:19449303
- Bhlhe41: (TS20, RNA in situ) PMID:12175508; (TS24, RNA in situ) PMID:12175508; 1 more
- Ezr: (TS28, immunohistochemistry) PMID:26405179; (TS28, immunohistochemistry) PMID:17122142; 2 more
- Bsg (basigin): (TS20, immunohistochemistry) PMID:15037112; (TS23, immunohistochemistry) PMID:15037112; 4 more
- Dtna: (TS19, immunohistochemistry) PMID:15261837
- Cyp26b1: (TS22, RNA in situ) PMID:11744378
- Rdh10 (retinol dehydrogenase 10 (all-trans)): (TS24, RNA in situ) PMID:18399539; (TS20, RNA in situ) PMID:18399539; 2 more
- Otx2: (TS24, immunohistochemistry) PMID:10891582; (TS21, RNA in situ) PMID:11493524; 22 more
- Necab2 (N-terminal EF-hand calcium binding protein 2): (TS20, RNA in situ) PMID:11641222
- Npnt: (TS24, RNA in situ) PMID:19449303; (TS20, RNA in situ) PMID:19449303
- Pdgfa: (TS19, RNA in situ) PMID:1451656
- Rgs4 (regulator of G-protein signaling 4): (TS28, knock-in reporter)
- Scaper: (TS28, immunohistochemistry) PMID:28794130
- Cnn2: (TS24, RNA in situ) PMID:11180952; (TS21, RNA in situ) PMID:11180952; 1 more
- Chd8 (chromodomain helicase DNA binding protein 8): (TS20, RNA in situ) PMID:30277262
- Clu: (TS24, RNA in situ) PMID:8354695; (TS24, RNA in situ) PMID:15226823; 9 more
- Plxna1 (plexin A1): (TS28, immunohistochemistry) PMID:22505034
- Cerk: (TS28, RT-PCR) PMID:23142158
- Tcirg1: (TS28, western) PMID:20711468
- Veph1: (TS27, RT-PCR) PMID:15388229
- Gpsm2: (TS28, RT-PCR) PMID:19122831; (TS28, RNA in situ) PMID:19122831; 2 more
- Gpr19: (TS28, knock-in reporter)
- Il1rl1: (TS25, RNA in situ) PMID:7883081
- Neo1: (TS24, RNA in situ) PMID:10843775; (TS25, RNA in situ) PMID:10843775
- Cul5: (TS19, knock-in reporter) PMID:30269386
- Igfbp5: (TS27, RNA in situ) PMID:19449303; (TS24, RNA in situ) PMID:19449303; 1 more
- Dach1: (TS20, immunohistochemistry) PMID:11238885; (TS19, immunohistochemistry) PMID:16024294
- Mirlet7d: (TS24, RNA in situ) PMID:31653921; (TS27, RNA in situ) PMID:31653921
- Lats2: (TS28, knock-in reporter)
- Col7a1: (TS28, immunohistochemistry) PMID:30802441
- Wwtr1: (TS20, immunohistochemistry) PMID:30862798
- Sema5a: (TS28, knock-in reporter)
- Ephb2 (Eph receptor B2): (TS21, RNA in situ) PMID:10683176; (TS24, RNA in situ) PMID:10683176
- Lhx2: (TS21, RNA in situ) PMID:19146846; (TS25, RNA in situ) PMID:19146846
- Slc45a2: (TS21, RNA in situ) PMID:12128226; (TS19, RNA in situ) PMID:19493314; 2 more
- Fbn2: (TS28, RT-PCR) PMID:26405179
- Mki67: (TS27, immunohistochemistry) PMID:28334846; (TS21, immunohistochemistry) PMID:28334846; 5 more
- Eya1: (TS20, RNA in situ) PMID:9006082; (TS22, RNA in situ) PMID:9006082; 1 more
- Col4a1: (TS26, RNA in situ) PMID:7678834; (TS27, immunohistochemistry) PMID:7678834; 6 more
- Gba1 (glucosylceramidase beta 1): (TS20, RNA in situ) PMID:11749048
- Rhoa: (TS25, immunohistochemistry) PMID:17653061; (TS22, immunohistochemistry) PMID:17653061
- mt-Co3: (TS21, RNA in situ) PMID:11180952; (TS20, RNA in situ) PMID:11180952; 4 more
- Six3: (TS19, immunohistochemistry) PMID:16024294; (TS21, RNA in situ) PMID:16765103; 1 more
- Mtus1: (TS19, immunohistochemistry) PMID:24288149
- Cpa6: (TS22, RNA in situ) PMID:15950771
- Ttr: (TS24, RNA in situ) PMID:15226823; (TS26, RNA in situ) PMID:15226823; 2 more
- Reln: (TS22, RNA in situ) PMID:9182958; (TS21, immunohistochemistry) PMID:39334940
- Slc9a6: (TS28, knock-in reporter)
- Efnb2: (TS21, RNA in situ) PMID:10683176; (TS24, RNA in situ) PMID:10683176
- Sorcs3: (TS22, RNA in situ) PMID:24715575
- Dct: (TS22, RNA in situ) PMID:9510032; (TS22, RNA in situ) PMID:1280558; 17 more
- Bambi: (TS20, RNA in situ) PMID:11165491
- Acvrl1: (TS28, knock-in reporter)
- Ostf1: (TS28, western) PMID:28936620
- Dapl1: (TS28, RNA in situ) PMID:28334846; (TS21, RNA in situ) PMID:28334846; 4 more
- Lmbr1l: (TS28, knock-in reporter)
- Col18a1: (TS28, RT-PCR) PMID:26405179
- Slit3: (TS25, RNA in situ) PMID:10433822; (TS23, RNA in situ) PMID:10433822; 1 more
- Tjp1: (TS20, immunohistochemistry) PMID:30862798; (TS23, immunohistochemistry) PMID:30862798; 5 more
- Dcc: (TS24, immunohistochemistry) PMID:10683176
- Afdn: (TS21, immunohistochemistry) PMID:10704870; (TS28, immunohistochemistry) PMID:10704870; 1 more
- Fzd2 (frizzled class receptor 2): (TS22, RNA in situ) PMID:15226823; (TS20, RNA in situ) PMID:15226823
- Fat1: (TS24, RNA in situ) PMID:10741417
- Axl: (TS28, knock-in reporter)
- Tcn2: (TS20, RNA in situ) PMID:19449303; (TS27, RNA in situ) PMID:19449303
- Zdhhc2 (zinc finger, DHHC domain containing 2): (TS24, RNA in situ) PMID:15226823
- Celsr2: (TS28, knock-in reporter)
- mt-Atp6: (TS22, RNA in situ) PMID:11180952; (TS24, RNA in situ) PMID:11180952; 4 more
- Pcdh15: (TS20, RNA in situ) PMID:11429292; (TS24, RNA in situ) PMID:11429292; 1 more
- Myrf: (TS28, immunohistochemistry) PMID:31048900; (TS27, immunohistochemistry) PMID:31048900
- Cdh3: (TS18, immunohistochemistry) PMID:3539943; (TS22, immunohistochemistry) PMID:3539943; 5 more
- Cdo1: (TS22, RNA in situ) PMID:26119969
- Cdh1: (TS28, immunohistochemistry) PMID:30802441
- Rpe65: (TS28, RT-PCR) PMID:18326732; (TS28, RT-PCR) PMID:26405179; 2 more
- Cdc42: (TS22, immunohistochemistry) PMID:17653061; (TS25, immunohistochemistry) PMID:17653061
- Ptgds: (TS24, RNA in situ) PMID:15226823; (TS22, RNA in situ) PMID:9635428; 3 more
- Rarb: (TS20, RNA in situ) PMID:1966045
- Rdh5: (TS20, RNA in situ) PMID:26876013
- Sgk1: (TS24, RNA in situ) PMID:15226823
- Rac1: (TS22, immunohistochemistry) PMID:17653061; (TS25, immunohistochemistry) PMID:17653061
- Dnmt3a: (TS25, immunohistochemistry) PMID:16288735
- Gpnmb: (TS19, RNA in situ) PMID:19493314; (TS26, RNA in situ) PMID:12638126; 1 more
- Runx1: (TS26, RNA in situ) PMID:11180952; (TS21, RNA in situ) PMID:11180952; 4 more
- Fscn1: (TS20, RNA in situ) PMID:15465486; (TS22, RNA in situ) PMID:15465486
- Gja1: (TS18, immunohistochemistry) PMID:1315676; (TS21, immunohistochemistry) PMID:1315676; 3 more
- Rbp1: (TS21, RNA in situ) PMID:15765518; (TS20, RNA in situ) PMID:1966045
- Rdh11: (TS28, RT-PCR) PMID:18326732
- Sod1: (TS26, immunohistochemistry) PMID:18716442; (TS24, immunohistochemistry) PMID:18716442; 1 more
- Rab11fip4: (TS19, RNA in situ) PMID:17089410; (TS20, RNA in situ) PMID:17089410
- Slc4a10: (TS26, RNA in situ) PMID:15567717
- C1qtnf5 (C1q and tumor necrosis factor related protein 5): (TS28, immunohistochemistry) PMID:17122142; (TS28, RT-PCR) PMID:17122142; 1 more
- Col2a1: (TS22, RNA in situ) PMID:9112989; (TS26, RNA in situ) PMID:9112989; 1 more
- Alk: (TS21, immunohistochemistry) PMID:16458083; (TS20, immunohistochemistry) PMID:16458083; 2 more
- Fzd1: (TS28, knock-in reporter)
- Rlbp1: (TS27, RNA in situ) PMID:18270576; (TS27, RNA in situ) PMID:19449303; 8 more
- Myo7a (myosin VIIA): (TS22, immunohistochemistry) PMID:9278160; (TS22, immunohistochemistry) PMID:17666436; 16 more
- Gns: (TS24, RNA in situ) PMID:20503373; (TS22, RNA in situ) PMID:20503373
- Rgr: (TS28, immunohistochemistry) PMID:14742273; (TS25, immunohistochemistry) PMID:14742273; 1 more
- Frem1: (TS22, immunohistochemistry) PMID:17462874; (TS28, immunohistochemistry) PMID:17462874

Structure: pigmented retinal epithelium
Identifier: EMAPA:17172
Parent terms: is a retina epithelium; part of optic choroid plus pigmented retinal epithelium
